KLF7 (KLF transcription factor 7)
Homo sapiens, ChEA3 tissue library, cervix

Content: genes co-expressed with the factor in samples of this tissue

Co-expressed genes (300):
EDARADD, CAV1, ESRP1, COL17A1, SERPINB7, HCG4, GALNT3, GCNT1, CAV2, PPP4R4, BNC1, CDC50B, BMAL2, RAB22A, SOX15, CRYBG1, AFAP1L2, NTF4, ANXA8, AL590763.16, CDH3, EHF, FAM111A, ALCAM, EPCAM,
TP63, SLC2A9, CD2AP, C1orf116, GALNT14, OVOL2, SMC1B, GOLT1A, SLFN13, BTBD7, CGB8, PTBP3, CGB7, MBOAT2, CAB39, APCDD1L, INPP4B, ZBED2, PHYHIPL, ITGA6, F3, CNTNAP3P2, ELAVL2, KDF1, IGFBPL1,
STEAP1B, INSYN2B, ARHGAP29, CST6, MTSS1, CYP2J2, ITCH, KCNQ5, ARL4C, RAB38, YWHAZ, WNT7A, CAMK2N1, IRF6, TRNP1, NPBWR1, FUT8, EVA1A, EFNB2, PPP1R14C, FRMD6, GCK, XDH, CDS1, NHLRC1,
LRRC8C, ARHGEF35, P2RY2, MYO1B, ASIC2, IRX4, ADGRF4, EPHB2, IGF2BP2, TGFA, NET1, STEAP1, GALNT12, TJP2, LAMC2, KRTAP2-3, CTAGE8, MYH16, MAJIN, MICAL2, HTR7, RP11-402P6.12, SOX9, PTPN1, KCNS1,
ALDH1A3, TSPAN1, SYCP2, DCBLD2, C1orf74, FAM3C, KLF7P1, PTPN20, RPSAP52, ARB2BP, CXorf49, CXorf49B, MOB3B, ZNF518B, PAK2, FAM3C2P, ACTBL2, LAMA3, COL22A1, PTPN12, PALM2AKAP2, CTNND1, RSPO4, FGF5, BLCAP,
ARF6, SH2D5, STON2, C18orf54, CDC42, PDLIM1, RPL7AP28, EXOC5, TBX18, RPS26P4, B3GNT5, BEX1, ITGB6, EMB, VEGFC, TPT1P5, PRKCQ, RGS20, GINS1, FLRT3, CTCFL, ADAM19, GPR87, ASAP2, QRFPR,
PTHLH, OR2W3, SERPINB5, BEX2, TMEM171, S100A14, PCNPP3, MATN3, FERMT1, ZNF878, GABRA5, UBA6, NKX1-2, GSTP1, RPL29P19, DLK2, ELK3, PLPPR5, ACTR2, ZNF732, TACSTD2, SERPINB2, AC087762.1, RMI1, GRHL2,
GRIP1, PRNP, ETS1, CGB2, CYP24A1, PPP2R5E, CDHR1, GJB3, FGFBP1, GPAT2, NRCAM, TFPI2, C14orf39, HMGA2, VAPB, BNIP3P17, ANXA3, SPCS3, GJB2, ANKRD20A10P, MCC, LNX2, TPT1P6, FBXL21P, RBM46,
HMGN2P31, S100A2, GPR39, NETO1, STYX, WIF1, RP11-478C6.6, FOXD1, ANXA2, AC005336.4, CTSV, RPL36AP15, NHSL1, STK39, RIPPLY2, VSTM2L, CKAP2L, ANXA1, MAP3K9, MRGPRX3, CPNE4, AD000091.3, CLDN7, GALNT18, UGCG,
MDFI, PFN2, CDC42EP5, FHOD3, CDK15, CCBE1, SORCS3, ACTR3, LHX1, SDR42E1, PNLIPRP3, ESX1, C7orf57, TMEM125, SLITRK6, BCRP4, EMP1, F11R, MACROH2A2, CNTNAP3, BMS1P13, THBS1, PTPRZ1, B4GALT5, HSPE1P3,
GPR180, EFNB1, FDX1P1, NKX2-4, BIK, ATP11B, GYG1P1, BNIP3P4, AL109923.1, ZNF658, HMGA1P1, CYGB, YWHAB, NMNAT2, IGKV1OR-2, SPINT2, PPP4R1, THBD, MRPL30P1, FLRT2, RAB19, PPARD, ADRB2, NIPAL3, LPAR3,
NAA20, ACTN1, RP11-1070B7.2, ARSI, ALOXE3, UAP1, SRC, SH3YL1, RAG1, SOX7, HTR1B, FST, AJAP1, RP11-83M16.3, GYG1P3, KRT19P1, PRR18, BTC, GS1-44D20.1, CXCL1, OSTF1P1, MAP4K4, STK24P1, PPIAP9, PSPC1P2
